fumarate transmembrane transporter activity
Homo sapiens, Gene Ontology annotations

Enables the transfer of fumarate from one side of a membrane to the other. Fumarate is a key intermediate in metabolism and is formed in the TCA cycle from succinate and converted into malate.

Identifier: GO:0015138
Parent terms: is a C4-dicarboxylate transmembrane transporter activity
Aspect: molecular function
Evidence codes: IBA biological aspect of ancestor; IDA direct assay; IEA electronic annotation

Genes annotated directly (1):
- SLC13A2 (solute carrier family 13 member 2): enables, IDA PMID:10894787; IBA; IEA
